# Monocyte, Lymph node

Organism: Mus musculus
Source: CellMarker 2.0
Tissue: Lymph node
Condition: normal

Marker genes (3):
- Ly6c1 (lymphocyte antigen 6 family member C1): experiment (PMID 35449415)
- Fcgr2b (Fc receptor, IgG, low affinity IIb): experiment (PMID 30772378)
- Ccr2 (C-C motif chemokine receptor 2): experiment (PMID 30772378)

Cell Ontology: CL:0000576
Papers: Single-Cell Analysis of Diverse Pathogen Responses Defines a Molecular Roadmap for Generating Antigen-Specific Immunity. Cell systems 2019 (PMID 30772378) | DestVI identifies continuums of cell types in spatial transcriptomics data. Nature biotechnology 2022 (PMID 35449415)
